Disease: intestinal pseudo-obstruction
Species: Homo sapiens
Database: Rat Genome Database disease ontology annotations
Description: A colonic disease that is characterized by bowel obstruction resulting from impairment of the muscle contractions that move food through the digestive tract.
Identifier: DOID:0080072
Synonyms: chronic idiopathic intestinal pseudo-obstruction; chronic intestinal pseudo-obstruction; chronic intestinal pseudoobstruction; deficiency of argyrophil myenteric plexus; enteric neuropathy; familial visceral neuropathy, autosomal recessive
Parent terms: is a colonic disease; is a ileus; is a nervous system disease
Child terms with annotated genes: chronic atrial and intestinal dysrhythmia (1); megacystis-microcolon-intestinal hypoperistalsis syndrome (6); mitochondrial DNA depletion syndrome 8A (8); neuronal intestinal dysplasia type A (1); X-linked chronic idiopathic intestinal pseudo-obstruction (1); Familial Visceral Myopathy (8); Mungan Syndrome (1); X-Linked Hydrocephalus, with Congenital Idiopathic Intestinal Pseudoobstruction (1)
Evidence codes: EXP inferred from experiment; IAGP association of genotype and phenotype; ISO sequence orthology; ISS sequence or structural similarity

Genes annotated directly (11):
- ACTG1 (actin gamma 1): IAGP from ClinVar PMID:25741868
- TFAP2B (transcription factor AP-2 beta): IAGP from ClinVar PMID:25741868
- ACTG2 (actin gamma 2, smooth muscle): IAGP from ClinVar; IAGP from ClinVar PMID:22960657; IAGP from ClinVar PMID:24337657; 3 more
- KCNA1 (potassium voltage-gated channel subfamily A member 1): IAGP from ClinVar
- LMOD1 (leiomodin 1): IAGP from ClinVar
- FLNA (filamin A): IAGP from ClinVar
- KAT6A (lysine acetyltransferase 6A): IAGP from ClinVar PMID:17374998
- ERBB3 (erb-b2 receptor tyrosine kinase 3): EXP from CTD; IAGP from ClinVar PMID:25741868
- CLMP (CXADR like cell adhesion molecule): EXP from CTD
- CHD8 (chromodomain helicase DNA binding protein 8): IAGP from ClinVar PMID:25741868
- RB1 (RB transcriptional corepressor 1): ISO PMID:24177421

Genes annotated directly: ISS from MouseDO (4):
SPRY2 NUP35 TLX2 PTEN

Further genes annotated to more specific terms (15):
CHRM3, L1CAM, LOC130067861, LOC130067862, MT-TW, MYH11, MYL9, MYLK, NCAPH2, POLG, RAD21, RRM2B, SCO2, SGO1, TYMP
